# MLK2/MAP3K10

Organism: Homo sapiens
Source: PTMsigDB
Category: kinase substrate sites curated by PhosphoSitePlus

Substrates and sites (2):
- DYRK2 (dual specificity tyrosine phosphorylation regulated kinase 2): T381; S449
- TCF3 (transcription factor 3): S379; T355; S359; S341; S352
